GO term: glycolipid transport
Species: Bos taurus
Database: Gene Ontology annotations
Description: The directed movement of glycolipids, compounds containing (usually) 1-4 linked monosaccharide residues joined by a glycosyl linkage to a lipid, into, out of or within a cell, or between cells, by means of some agent such as a transporter or pore.
Identifier: GO:0046836
Parent terms: is a lipid transport; is a carbohydrate derivative transport
Child terms with annotated genes: glycolipid translocation (1); ganglioside GM1 transport to membrane (1)
Aspect: biological process
Evidence codes: IEA electronic annotation

Genes annotated directly (2):
- PLEKHA8 (pleckstrin homology domain containing A8): involved in, IEA
- GLTP (glycolipid transfer protein): involved in, IEA

Further genes annotated to more specific terms (2):
PSAP, RFT1
